# sparse

Organism: Homo sapiens
Source: Harmonizome dataset GeneRIF Biological Term Annotations
Set type: biological term
Association: gene-biological term associations from literature-supported statements describing functions of genes
Measurement: association by literature curation

Genes (10):
CDKN1A, ESX1, CHRNA7, CASR, CHRFAM7A, RUNX2, APC, CDKN1B, HPSE, LAMB3
